Phosphatidylcholines
Homo sapiens, Harmonizome dataset CTD Gene-Chemical Interactions

A glycerophosphocholine compound having O-acyl substituents at both the 1- and 2-positions of the glycerol. It is a major constituent of cell membranes. (Chemical Entities of Biological Interest Ontology, CHEBI_49183)

Link: http://ctdbase.org/detail.go?type=chem&acc=D010713
Set type: chemical
Association: gene-chemical associations by manual literature curation
Measurement: association by literature curation

Genes (36):
- CDKN1B (cyclin dependent kinase inhibitor 1B)
- CCND1 (cyclin D1)
- CCNE1 (cyclin E1)
- CRP (C-reactive protein)
- GPX4 (glutathione peroxidase 4)
- BAX (BCL2 associated X, apoptosis regulator)
- ABCB11 (ATP binding cassette subfamily B member 11)
- SFTPA1 (surfactant protein A1)
- ABCB4 (ATP binding cassette subfamily B member 4)
- APP (amyloid beta precursor protein)
- CYP1A2 (cytochrome P450 family 1 subfamily A member 2)
- PON3 (paraoxonase 3)
- CASP3 (caspase 3)
- ENPP7 (ectonucleotide pyrophosphatase/phosphodiesterase 7)
- IGF1 (insulin like growth factor 1)
- SFTPA2 (surfactant protein A2)
- PON2 (paraoxonase 2)
- HMGCR (3-hydroxy-3-methylglutaryl-CoA reductase)
- TXN (thioredoxin)
- CASP8 (caspase 8)
- TNF (tumor necrosis factor)
- ACAT1 (acetyl-CoA acetyltransferase 1)
- LTF (lactotransferrin)
- BCL2 (BCL2 apoptosis regulator)
- CDK2 (cyclin dependent kinase 2)
- ABCB1 (ATP binding cassette subfamily B member 1)
- CASP9 (caspase 9)
- PAFAH1B1 (platelet activating factor acetylhydrolase 1b regulatory subunit 1)
- CYP7A1 (cytochrome P450 family 7 subfamily A member 1)
- TP53 (tumor protein p53)
- CDKN1A (cyclin dependent kinase inhibitor 1A)
- AIFM1 (apoptosis inducing factor mitochondria associated 1)
- PCYT1A (phosphate cytidylyltransferase 1A, choline)
- FASN (fatty acid synthase)
- PLPP6 (phospholipid phosphatase 6)
- PTEN (phosphatase and tensin homolog)
